Organism: Homo sapiens
Source: Human Phenotype Ontology gene annotations

Genes with this phenotype in their diseases (3):
- TAFAZZIN (tafazzin, phospholipid-lysophospholipid transacylase): Barth syndrome (OMIM:302060)
- PYGL (glycogen phosphorylase L): Glycogen storage disease due to liver glycogen phosphorylase deficiency (ORPHA:369, occasional)
- FBP1 (fructose-bisphosphatase 1): Fructose-1,6-bisphosphatase deficiency (ORPHA:348, frequent)

Phenotype: Intermittent lactic acidemia
An intermittent (discontinuous) form of lactic acidemia.
Identifier: HP:0004913
Parent terms: is a Lactic acidosis
